Gene set: GOBP_ACTIVIN_RECEPTOR_SIGNALING_PATHWAY
Species: Homo sapiens
Database: MSigDB 2026.2.Hs, GO biological process
Description: activin receptor signaling pathway
Exact source: GO:0032924

Members (47):
ACVR1, ACVR1B, ACVR1C, ACVR2A, ACVR2B, ACVRL1, BMP10, BMPR2, CER1, CFC1, CFC1B, CITED2, CRIPTO, CRIPTO3, CSNK2B, DACT2, DAND5, FKBP1A, FOXH1, FST, FSTL3, GDF11, GDF2, GDF6, GDF7,
HJV, IGSF1, INHA, INHBA, INHBB, LEMD3, MAGI2, NCLN, NODAL, NOG, NOMO1, NOMO3, SHH, SKI, SMAD2, SMAD3, SMAD4, SMAD6, SMAD7, SMURF1, TGFBR1, TGFBR2
